Organism: Caenorhabditis elegans
Source: WormEnrichr library GO Molecular Function 2018
Set type: genes annotated to a Gene Ontology molecular function

Genes (30):
B0252.1, cam-1, daf-2, egl-15, F09A5.2, F09G2.1, F11E6.8, F59F5.3, flor-1, kin-15, kin-16, kin-23, kin-30, kin-36, kin-9, let-23, lin-18, old-1, old-2, R09D1.12, R09D1.13, scd-2, svh-2, vab-1, ver-1,
ver-3, ver-4, W03A5.1, W04G5.10, Y50D4B.6

Gene set: transmembrane receptor protein tyrosine kinase activity (GO:0004714)
